Organism: Homo sapiens
Source: Enrichr library PhenGenI Association 2021
Set type: genes mapped to variants associated with a trait
Resource: https://www.ncbi.nlm.nih.gov/gap/phegeni

Genes (42):
ADAMTS9, AJAP1, ARHGAP8, BRAF, CCT4P1, CNTN5, CREB1, DCHS1, DEGS2, ERBB4, GCLC, GOT2P1, HTR1F, INSYN2A, KCNJ6, KRT8P21, LINC00347, LINC01134, LINC01492, LOC101928767, MIR1302-4, NANOGP3, NKX2-8, NPS, NR2F2-AS1,
OTOL1, PAX9, PRICKLE2-AS3, PRR5-ARHGAP8, PSMC1P6, RIOK3P1, RIPOR2, ROBO2, RPL21P46, RPL31P12, RPSAP20, SCN7A, SLIT2, SPINDOC, TOMM22P6, XIRP2, YY1

Gene set: Frontal Lobe
